Organism: Canis lupus familiaris
Source: Gene Ontology annotations
Aspect: biological process
Evidence codes: IEA electronic annotation

Genes annotated directly (1):
- GPHB5 (glycoprotein hormone subunit beta 5): involved in, IEA

GO term: regulation of thyroid hormone receptor signaling pathway
Any process that modulates the frequency, rate or extent of a thyroid hormone mediated signaling pathway.
Identifier: GO:0002155
Synonyms: regulation of thyroid hormone mediated signaling pathway; regulation of thyroid hormone mediated signalling pathway
Parent terms: is a regulation of intracellular signal transduction
Regulates: regulates thyroid hormone receptor signaling pathway
